# 22605339

Organism: Rattus norvegicus
Source: miEAA, miRBase Pubmed precursor

microRNAs (32):
- rno-mir-3099
- rno-mir-6321
- rno-mir-6315
- rno-mir-6332
- rno-mir-3072
- rno-mir-6326
- rno-mir-6324
- rno-mir-1843a
- rno-mir-6319-1
- rno-mir-6333
- rno-mir-6330
- rno-mir-679
- rno-mir-6320
- rno-mir-3102
- rno-mir-3068
- rno-mir-6329
- rno-mir-6314
- rno-mir-1839
- rno-mir-6334
- rno-mir-1298
- rno-mir-6327
- rno-mir-6328
- rno-mir-344i
- rno-mir-3075
- rno-mir-6323
- rno-mir-6331
- rno-mir-6325
- rno-mir-6317-1
- rno-mir-6322
- rno-mir-6318
- rno-mir-6316
- rno-mir-344g
